Compound: PD233307
Species: Homo sapiens
Database: Probes & Drugs

Targets (6):
- CYP1A2 (cytochrome P450 family 1 subfamily A member 2): biochemical pActivity 5.35
- CYP2C9 (cytochrome P450 family 2 subfamily C member 9): biochemical pActivity 5.0
- HTT (huntingtin): biochemical pActivity 5.05
- KDM4E (lysine demethylase 4E): biochemical pActivity 4.6
- L3MBTL1 (L3MBTL histone methyl-lysine binding protein 1): biochemical pActivity 4.55
- RORC (RAR related orphan receptor C): biochemical pActivity 4.93
